Metabolism: lipid: o-acyl transferase
Caenorhabditis elegans, WormCat

Genes (56):
- oac-1 (Acyltransferase)
- oac-10 (Acyltransferase)
- oac-11 (Acyl_transf_3 domain-containing protein)
- oac-12 (Acyl_transf_3 domain-containing protein)
- oac-13 (Acyl_transf_3 domain-containing protein)
- oac-14 (Nose resistant-to-fluoxetine protein N-terminal domain-containing protein)
- oac-15 (Acyltransferase)
- oac-16 (Acyl_transf_3 domain-containing protein)
- oac-17 (Acyl_transf_3 domain-containing protein)
- oac-19 (Acyl_transf_3 domain-containing protein)
- oac-2 (Acyltransferase)
- oac-20 (Nose resistant-to-fluoxetine protein N-terminal domain-containing protein)
- oac-21 (Acyl_transf_3 domain-containing protein)
- oac-22 (Acyl_transf_3 domain-containing protein)
- oac-23 (Acyl_transf_3 domain-containing protein)
- oac-24 (Acyltransferase)
- oac-25 (Acyl_transf_3 domain-containing protein)
- oac-26 (Acyl_transf_3 domain-containing protein)
- oac-27 (Acyltransferase)
- oac-28 (Acyl_transf_3 domain-containing protein)
- oac-29 (Acyl_transf_3 domain-containing protein)
- oac-3 (Nose resistant-to-fluoxetine protein N-terminal domain-containing protein)
- oac-30 (Acyltransferase)
- oac-31 (Nose resistant-to-fluoxetine protein N-terminal domain-containing protein)
- oac-32 (Nose resistant-to-fluoxetine protein N-terminal domain-containing protein)
- oac-34 (Acyl_transf_3 domain-containing protein)
- oac-35 (Acyl_transf_3 domain-containing protein)
- oac-36 (Acyl_transf_3 domain-containing protein)
- oac-37 (Acyltransferase)
- oac-38 (Acyl_transf_3 domain-containing protein)
- oac-39 (Acyl_transf_3 domain-containing protein;Nose resistant-to-fluoxetine protein N-terminal domain-containing protein)
- oac-4 (Acyl_transf_3 domain-containing protein)
- oac-40 (Acyltransferase)
- oac-41 (Acyltransferase)
- oac-42 (Acyl_transf_3 domain-containing protein;Acyltransferase 3 domain-containing protein)
- oac-43 (Acyl_transf_3 domain-containing protein)
- oac-44 (Acyl_transf_3 domain-containing protein)
- oac-45 (Acyl_transf_3 domain-containing protein)
- oac-46 (Acyltransferase 3 domain-containing protein)
- oac-48 (Acyl_transf_3 domain-containing protein)
- oac-49 (Acyl_transf_3 domain-containing protein)
- oac-5 (Nose resistant-to-fluoxetine protein N-terminal domain-containing protein)
- oac-50 (Nose resistant-to-fluoxetine protein N-terminal domain-containing protein)
- oac-51 (Acyl_transf_3 domain-containing protein;SGNH domain-containing protein)
- oac-52 (Acyl_transf_3 domain-containing protein)
- oac-53 (Nose resistant-to-fluoxetine protein N-terminal domain-containing protein)
- oac-54 (Acyltransferase 3 domain-containing protein)
- oac-55 (Acyltransferase 3 domain-containing protein;Nose resistant-to-fluoxetine protein N-terminal domain-containing protein)
- oac-56 (Acyltransferase)
- oac-57 (Acyl_transf_3 domain-containing protein)
- oac-58 (Acyl_transf_3 domain-containing protein;Acyltransferase 3 domain-containing protein)
- oac-59 (Acyl_transf_3 domain-containing protein)
- oac-6 (Nose resistant-to-fluoxetine protein N-terminal domain-containing protein)
- oac-7 (Nose resistant-to-fluoxetine protein N-terminal domain-containing protein)
- oac-8 (Acyl_transf_3 domain-containing protein)
- oac-9 (Nose resistant-to-fluoxetine protein N-terminal domain-containing protein)
